Organism: Canis lupus familiaris
Source: Gene Ontology annotations
Aspect: biological process
Evidence codes: IEA electronic annotation

Genes annotated directly (1):
- PADI2 (peptidyl arginine deiminase 2): involved in, IEA

Further genes annotated to more specific terms (1):
- KLRK1 (killer cell lectin like receptor K1)

GO term: negative regulation of lymphocyte chemotaxis
Any process that stops, prevents or reduces the frequency, rate or extent of lymphocyte chemotaxis.
Identifier: GO:1901624
Synonyms: down regulation of lymphocyte chemotaxis; down-regulation of lymphocyte chemotaxis; downregulation of lymphocyte chemotaxis
Parent terms: is a negative regulation of leukocyte chemotaxis; is a regulation of lymphocyte chemotaxis; is a negative regulation of lymphocyte migration
Regulates: negatively regulates lymphocyte chemotaxis
Child terms with annotated genes: negative regulation of natural killer cell chemotaxis (1)
